Organism: Rattus norvegicus
Source: Gene Ontology annotations
Aspect: biological process
Evidence codes: ISO sequence orthology

Genes annotated directly (1):
- Cln3 (CLN3 lysosomal/endosomal transmembrane protein, battenin): involved in, ISO

Further genes annotated to more specific terms (1):
- Pla2g5 (phospholipase A2, group V)

GO term: regulation of phagosome maturation
Any process that modulates the frequency, rate or extent of phagosome maturation.
Identifier: GO:1905162
Parent terms: is a regulation of organelle organization
Regulates: regulates phagosome maturation
Child terms with annotated genes: positive regulation of phagosome maturation (1)
